# L-cysteine export across plasma membrane

Organism: Pseudomonas aeruginosa PAO1
Source: Gene Ontology annotations
Aspect: biological process
Evidence codes: IBA biological aspect of ancestor

The directed movement of L-cysteine from inside of a cell, across the plasma membrane and into the extracellular region.

Genes annotated directly: involved in, IBA (4):
PA2916, PA1977, PA4779, ambA

Identifier: GO:0033228
Parent terms: is a amino acid export across plasma membrane; is a L-cysteine transmembrane transport
